# D-bifunctional protein deficiency

Organism: Homo sapiens
Source: Rat Genome Database disease ontology annotations
Evidence codes: IAGP association of genotype and phenotype; ISS sequence or structural similarity

A peroxisomal disease characterized by, in severe cases, infantile-onset of hypotonia, seizures, and abnormal facial features with most dying before age 2 years that has material basis in homozygous or compound heterozygous mutation in the HSD17B4 gene on chromosome 5q2.

Genes annotated directly (2):
- GLB1 (galactosidase beta 1): IAGP from ClinVar PMID:10338095
- HSD17B4 (hydroxysteroid 17-beta dehydrogenase 4): IAGP from ClinVar; IAGP from OMIM; IAGP from ClinVar PMID:10400999; 19 more | severity, IAGP PMID:16385454

Identifier: DOID:0090031
Synonyms: 17-BETA-HYDROXYSTEROID DEHYDROGENASE IV DEFICIENCY; DBP deficiency; PBFE DEFICIENCY; peroxisomal bifunctional enzyme deficiency
Parent terms: is a 17-beta hydroxysteroid dehydrogenase 3 deficiency; is a peroxisomal disease
